Organism: Homo sapiens
Source: Harmonizome dataset WikiPathways Pathways 2024
Set type: pathway
Association: protein-pathway associations from curated pathways
Measurement: association by literature curation

Genes (30):
SGPL1, GBA1, B4GALT6, CERS4, SPTLC2, ACER1, SPTLC3, SGPP2, PPP1CA, GAL3ST1, GBA2, CERT1, CERS6, PPP2CA, SPHK1, UGCG, CERK, SPTLC1, SGMS2, CERS3, SPHK2, SGMS1, CERS5, ASAH1, SERINC1,
PLPP1, KDSR, CERS2, UGT8, ASAH2

Gene list: Sphingolipid pathway
Link: https://www.wikipathways.org/pathways/WP1422.html
